Organism: Mus musculus
Source: miEAA, miRTarBase mature

microRNAs (10):
mmu-miR-19b-3p, mmu-miR-329-3p, mmu-miR-362-3p, mmu-miR-377-3p, mmu-miR-466f-3p, mmu-miR-466i-3p, mmu-miR-466m-3p, mmu-miR-466o-3p, mmu-miR-467f, mmu-miR-669f-3p

microRNA set: Lonrf1
